Set: spock1
Organism: Homo sapiens
Source: Harmonizome dataset GeneRIF Biological Term Annotations
Set type: biological term
Association: gene-biological term associations from literature-supported statements describing functions of genes
Measurement: association by literature curation
sparc/osteonectin, cwcv and kazal-like domains proteoglycan (testican) 1. This gene encodes the protein core of a seminal plasma proteoglycan containing chondroitin- and heparan-sulfate chains. The protein's function is unknown, although similarity to thyropin-type cysteine protease-inhibitors suggests its function may be related to protease inhibition. [provided by RefSeq, Jul 2008] (NCBI Entrez Gene Database, 6695)

Genes (2):
SHH, SPOCK1
